Organism: Homo sapiens
Source: Probes & Drugs

Targets (7):
- HTR2B (5-hydroxytryptamine receptor 2B): biochemical pActivity 5.93
- HTR1A (5-hydroxytryptamine receptor 1A): biochemical pActivity 7.44
- HTR1B (5-hydroxytryptamine receptor 1B): biochemical pActivity 7.44
- HTR1D (5-hydroxytryptamine receptor 1D): biochemical pActivity 7.44
- HTR1F (5-hydroxytryptamine receptor 1F): biochemical pActivity 7.44
- HTR2A (5-hydroxytryptamine receptor 2A): biochemical pActivity 5.93
- HTR2C (5-hydroxytryptamine receptor 2C): biochemical pActivity 5.93

Compound: PD128806
